# gastrulation

Organism: Homo sapiens
Source: Harmonizome dataset GO Biological Process Annotations 2023
Set type: biological process
Association: gene-biological process associations from curated gene annotations
Measurement: association by literature curation

A complex and coordinated series of cellular movements that occurs at the end of cleavage during embryonic development of most animals. The details of gastrulation vary from species to species, but usually result in the formation of the three primary germ layers, ectoderm, mesoderm and endoderm. (Gene Ontology, GO_0007369)

Genes (20):
FGF8, MIXL1, TASOR, APELA, MESP1, LMBRD1, MKKS, SMAD2, NAT8B, LHX1, GPC3, NR4A3, WNT8B, GSC, EOMES, NPHP3, MEGF8, UGDH, CER1, LRP5

Link: http://amigo.geneontology.org/amigo/term/GO_0007369
